# Long eyebrows

Organism: Homo sapiens
Source: Human Phenotype Ontology gene annotations

Increased length of the hairs of the eyebrows.

Genes with this phenotype in their diseases (5):
- CACHD1 (cache domain containing 1): Davis-Wells syndrome (OMIM:621566, 2/6)
- MAN1B1 (mannosidase alpha class 1B member 1): Rafiq syndrome (OMIM:614202, 3/10); MAN1B1-CDG (ORPHA:397941, occasional)
- NRAS (NRAS proto-oncogene, GTPase): Noonan syndrome 6 (OMIM:613224)
- PIGB (phosphatidylinositol glycan anchor biosynthesis class B): acrofrontofacionasal dysostosis 1 (OMIM:201180, occasional)
- SPEN (spen family transcriptional repressor): Radio-Tartaglia syndrome (OMIM:619312, 2/32)

Genes in whose patients this phenotype was looked for and not seen (1):
- PPP2R5C (protein phosphatase 2 regulatory subunit B'gamma): Houge-Janssens syndrome 4 (OMIM:621185, 0/24)

Identifier: HP:0004523
Synonyms: Elongated eyebrow; Increased horizontal length of eyebrow; Increased transverse length of eyebrow
Parent terms: is a Abnormal eyebrow morphology
